positive regulation of smooth muscle cell apoptotic process (GO:0034393)
Rattus norvegicus, miEAA, GO Annotations indirect mature

microRNAs (2):
- rno-miR-21-5p
- rno-miR-499-5p
